# Acute pulmonary thromboembolism

Organism: Homo sapiens
Source: DisGeNET, all sources
Class: Disease or Syndrome

Score below 0.1, mostly text-mined (15):
CCL2, AVP, CRK, MAPK14, ACE, GSN, NOS3, MAPK1, TNF, TNNI3, AIMP2, GRAP2, AHSA1, RNF19A, POLDIP2

UMLS: C3873363
